Sertoli cell development
Homo sapiens, Gene Ontology annotations

The process whose specific outcome is the progression of a Sertoli cell over time, from its formation to the mature structure. Cell development does not include the steps involved in committing a cell to a Sertoli cell fate.

Identifier: GO:0060009
Parent terms: is a epithelial cell development; is a developmental process involved in reproduction; part of Sertoli cell differentiation
Child terms with annotated genes: establishment of Sertoli cell barrier (2)
Aspect: biological process
Evidence codes: IEA electronic annotation; ISS sequence or structural similarity

Genes annotated directly (2):
- NR5A2 (nuclear receptor subfamily 5 group A member 2): involved in, ISS
- SOX8 (SRY-box transcription factor 8): involved in, ISS

Genes annotated directly: involved in, IEA (5):
- FER (FER tyrosine kinase)
- GATA1 (GATA binding protein 1)
- NTRK1 (neurotrophic receptor tyrosine kinase 1)
- SCX (scleraxis bHLH transcription factor)
- SOX9 (SRY-box transcription factor 9)

Further genes annotated to more specific terms (2):
- FLNA (filamin A)
- RAB13 (RAB13, member RAS oncogene family)
